anterolateral myocardial infarction
Xenopus laevis, Alliance of Genome Resources disease annotations

MYOCARDIAL INFARCTION in which the anterior wall of the heart is involved. Anterior wall myocardial infarction is often caused by occlusion of the left anterior descending coronary artery. It can be categorized as anteroseptal or anterolateral wall myocardial infarction.

Identifier: DOID:5845
Synonyms: acute anterior wall myocardial infarction; anterior wall myocardial infarction; anterolateral myocardial infarctions
Parent terms: is a myocardial infarction
Evidence codes: IEA electronic annotation

Associated genes (2):
- edn1.L (endothelin 1 L homeolog): marker via orthology, IEA based on EDN1 (Hsa)
- edn1.S (endothelin 1 S homeolog): marker via orthology, IEA based on EDN1 (Hsa)
